Pathway: Salvage pyrimidine deoxyribonucleotides
Species: Rattus norvegicus
Database: PANTHER Pathway, Enrichment Map gene sets
Identifier: P02774
Note: members projected from human orthologs

Genes (1):
- Cda (cytidine deaminase)
